Organism: Xenopus laevis
Source: Alliance of Genome Resources disease annotations
Evidence codes: IEA electronic annotation

Associated genes (1):
- slc9a3.L (solute carrier family 9 member A3 L homeolog): implicated via orthology, IEA based on SLC9A3 (Hsa)

Disease: congenital secretory sodium diarrhea 8
A secretory diarrhea that has material basis in homozygous or compound heterozygous mutation in the SLC9A3 gene on chromosome 5p15.
Identifier: DOID:0060777
Synonyms: congenital sodium diarrhea; CSD; DIAR8; SLC9A3-RELATED CONDITION
Parent terms: is a secretory diarrhea; is a autosomal recessive disease; is a congenital diarrhea
